Organism: Homo sapiens
Source: DisGeNET, all sources
Class: Finding

Score 0.1 to 0.3 (10):
EZH2, HRAS, LMNA, TRPS1, EED, ZMPSTE24, SUZ12, IFT122, NSD1, WNT10A

Disease: Thin nails
UMLS: C0423823
